# Flaring of lower rib cage

Organism: Homo sapiens
Source: Human Phenotype Ontology gene annotations

Genes with this phenotype in their diseases (2):
- DYM (dymeclin): Dyggve-Melchior-Clausen disease (OMIM:223800, 15/15)
- RMRP (RNA component of mitochondrial RNA processing endoribonuclease): cartilage-hair hypoplasia (OMIM:250250); Cartilage-hair hypoplasia (ORPHA:175, frequent)

Identifier: HP:0006589
Parent terms: is a Flaring of rib cage
